Transcription factor: ZNF493 (zinc finger protein 493)
Species: Homo sapiens
Database: ChEA3 tissue library, lung
Content: genes co-expressed with the factor in samples of this tissue

Co-expressed genes (300):
ZSCAN30, ZNF471, ASB3, KCNB1, CCDC122, FAM228B, CFAP69, CCDC125, MYLK3, ZC3H11D, ACOT11, ZNF519, HTN1, TMEM212, ADAMTSL3, KIAA1328, UNC80, CLN5, PCDHA4, PGM5P2, ZNF37BP, TMEM182, GADL1, APOL4, KPNA5,
MIPOL1, PARP15, MTRFR, RP11-536C10.3, C4BPB, AL023806.1, RPS6KA5, SULT1B1, TBC1D32, RP11-10O17.1, RDH16, ODF2L, ABCC9, INTU, ERVW-1, EYS, RP11-153M7.3, SPTLC3, CYB5R4, MGAT4C, ZNF562, C4orf36, FSIP2, STK33, FAM241A,
WTIP, OPHN1, CYB5R5, ZNF670-ZNF695, RASEF, CCDC169, TBC1D8B, CYP46A1, L2HGDH, CYSLTR1, GSG1, INO80C, LDHAL6CP, EFCAB3, DPY19L2P2, ACSM2A, MAB21L3, GNRHR2, REXO1L1P, CECR7, BLOC1S6, GLIPR1L2, FBXO15, LRRTM4, FGF13,
FRK, EPPIN, POTEC, CCDC30, ORC4, MYORG, AP002962.1, B4GALNT2, ATP10B, ATP9B, RP1-76C18.1, SRD5A1, HERC2P8, NOPCHAP1, FAM221A, CYP3A5, SPINK9, RP11-308D16.2, HERC2P5, TMEM45A, LINC02898, RP11-307A17.2, NXNL2, SLC35E3, METTL21A,
KLHL33, ABCA9, XKR9, LCLAT1, AC008072.1, ZNF445, CRYBB2P1, CFAP54, TCTN1, TCAF2, FAM47E, CAPS2, HTRA4, RP11-47I22.4, ALG11, MCF2L2, STK3, SHC4, C15orf40, BBS5, MROH7, OR4A14P, UTS2B, ZNF506, IGFL4,
MED9, WDPCP, NEGR1, ATXN3, PPIP5K2, HELB, NEDD4, PACRGL, USP33, CES3, ADAM32, SHISA9, FTO, RPAP2, SLCO1A2, DDHD1, RP11-402K9.1, SLC22A25, RP11-192H23.4, ZNF788P, SCART1, PEAK1, SCD5, ZKSCAN3, CACNB4,
RGMA, RP11-526A4.1, TEX9, SPATA6L, RP5-1000K24.2, GTF2IP13, GYG2P1, HTN3, RP11-9J18.1, ASPA, C2CD3, NIBAN3, DYNAP, ANKRD20A3P, SPP2, EFCAB6, CCDC144A, CT476828.20, COL28A1, ASTN2, ZNF793, UGT8, ZDHHC15, SHPRH, CT476828.21,
CT476828.5, TECRL, CHP2, ZNF429, ANKRD20A8P, SLC38A9, RP11-749H20.3, EPB41L4A, PGBD2, RP11-74M13.4, TTC7B, XKR4, TOGARAM2, REDIC1, SKINT1L, RP1L1, SERPINA10, CCDC90B, TPH2, DUX4L19, HLA-L, STARD8, TTC34, ZNF480, PUS7L,
PATE4, PCSK5, ROCK1P1, FOXD4L5, MORC4, ALPK1, ADH4, KLF8, RP11-432M8.5, THUMPD1, MTO1, DUX4L26, REV3L, KIR3DX1, GOLGA8F, AC073333.1, CFAP92, AKR1B15, CA5A, SLC14A2, RILPL2, AGO3, ZNF891, NFX1, GALR1,
KCNC4, USP17L11, PDE6A, CTD-2554C21.2, NME7, DNTTIP2, TIGD1, SFT2D2, ZNF780A, GSTM2, AC009299.4, HHLA1, AC008565.1, RP11-484L7.2, ACSM2B, TBC1D29P, KIAA2012, RP5-1063M23.3, FAM135B, DELEC1, ANKLE1, ABHD12B, GABRG3, SZT2, FAM153B,
HNRNPA1P54, ACSF3, SLC9A4, ZNF705G, ZNF280D, USP6, FGGY, OPRM1, DNAH8, KCNV1, RAD51D, ZNF667, HLA-DQA1, RGSL1, CDH8, CCDC144BP, CDC27P1, ZNF124, PDE12, FAM120C, AC008132.13, LRTM3, DNM1P51, OR11A1, USH2A,
CEP43, OR7E94P, KIF6, FAM90A24, FERRY3, AL136097.1, KATNAL2, CCDC148, SOD2, GRIN2B, KCNE4, CDC27P3, KCNJ6, RPL3L, DUX4L25, TEX35, NAPG, SSBP2, FER, TCP10L3, UGGT2, CA5B, SLC22A8, CPN2, SULT1C5P
